# positive regulation of substrate adhesion-dependent cell spreading (GO:1900026)

Organism: Mus musculus
Source: miEAA, GO Annotations indirect mature

microRNAs (84):
- mmu-miR-3089-5p
- mmu-miR-297b-5p
- mmu-miR-3057-3p
- mmu-miR-3100-5p
- mmu-miR-466a-5p
- mmu-miR-362-3p
- mmu-miR-296-3p
- mmu-miR-1195
- mmu-miR-669f-3p
- mmu-miR-136-5p
- mmu-miR-124-3p
- mmu-miR-703
- mmu-miR-568
- mmu-miR-1983
- mmu-miR-466p-5p
- mmu-miR-1187
- mmu-miR-5116
- mmu-miR-384-3p
- mmu-miR-200a-3p
- mmu-miR-3082-5p
- mmu-miR-466d-5p
- mmu-miR-466k
- mmu-miR-125b-2-3p
- mmu-miR-681
- mmu-miR-874-3p
- mmu-miR-1960
- mmu-miR-330-5p
- mmu-miR-148a-3p
- mmu-miR-466l-5p
- mmu-miR-1958
- mmu-miR-329-3p
- mmu-miR-410-3p
- mmu-miR-337-3p
- mmu-miR-450b-3p
- mmu-miR-511-3p
- mmu-miR-324-3p
- mmu-miR-1950
- mmu-miR-1298-5p
- mmu-miR-1a-3p
- mmu-miR-297a-5p
- mmu-miR-1894-5p
- mmu-miR-344d-3p
- mmu-miR-340-5p
- mmu-miR-425-5p
- mmu-miR-145a-5p
- mmu-miR-344e-3p
- mmu-miR-148b-3p
- mmu-miR-539-5p
- mmu-miR-467f
- mmu-miR-1198-5p
- mmu-miR-5113
- mmu-miR-34b-5p
- mmu-miR-2183
- mmu-miR-1953
- mmu-miR-297c-5p
- mmu-miR-223-3p
- mmu-miR-466i-5p
- mmu-miR-455-5p
- mmu-miR-10b-5p
- mmu-miR-9-5p
- mmu-miR-677-5p
- mmu-miR-375-3p
- mmu-miR-3074-5p
- mmu-miR-412-3p
- mmu-miR-10a-5p
- mmu-miR-143-3p
- mmu-miR-152-3p
- mmu-miR-3090-3p
- mmu-miR-181a-5p
- mmu-miR-298-5p
- mmu-miR-362-5p
- mmu-miR-345-3p
- mmu-miR-24-3p
- mmu-miR-133a-3p
- mmu-miR-7b-5p
- mmu-miR-466e-5p
- mmu-miR-706
- mmu-miR-301b-3p
- mmu-miR-463-3p
- mmu-miR-149-5p
- mmu-miR-466f-3p
- mmu-miR-15a-5p
- mmu-let-7b-5p
- mmu-miR-224-5p
